Organism: Homo sapiens
Source: Human Phenotype Ontology gene annotations

Genes with this phenotype in their diseases (11):
- KIAA0586 (KIAA0586): Joubert syndrome with Jeune asphyxiating thoracic dystrophy (ORPHA:397715, occasional)
- SLC26A2 (solute carrier family 26 member 2): Atelosteogenesis type II (ORPHA:56304, frequent)
- CSPP1 (centrosome and spindle pole associated protein 1): Joubert syndrome with Jeune asphyxiating thoracic dystrophy (ORPHA:397715, occasional)
- FZD2 (frizzled class receptor 2): autosomal dominant omodysplasia (OMIM:164745, 2/2)
- DYM (dymeclin): Dyggve-Melchior-Clausen disease (OMIM:223800, 14/15)
- MYSM1 (Myb like, SWIRM and MPN domains 1): Congenital progressive bone marrow failure-B-cell immunodeficiency-skeletal dysplasia syndrome (ORPHA:508542, occasional)
- GPX4 (glutathione peroxidase 4): Spondylometaphyseal dysplasia, Sedaghatian type (ORPHA:93317, very frequent)
- PTBP1 (polypyrimidine tract binding protein 1): STAD syndrome (OMIM:621495, 1/23)
- FGFR2 (fibroblast growth factor receptor 2): Apert syndrome (OMIM:101200, 19/34)
- SHOX (SHOX homeobox): Langer mesomelic dysplasia (OMIM:249700, 1/1)
- COL2A1 (collagen type II alpha 1 chain): spondyloperipheral dysplasia (OMIM:271700, 1/1)

Phenotype: Rhizomelic arm shortening
Disproportionate shortening of the proximal segment of the arm (i.e. the humerus).
Identifier: HP:0004991
Parent terms: is a Rhizomelia
